Organism: Homo sapiens
Source: Enrichr library Jensen DISEASES
Set type: genes associated with a disease
Resource: http://diseases.jensenlab.org/

Genes (26):
- BSND (barttin CLCNK type accessory subunit beta)
- ZRSR2P1 (ZRSR2 pseudogene 1)
- AQP11 (aquaporin 11)
- AFP (alpha fetoprotein)
- DOK7 (docking protein 7)
- POF1B (POF1B actin binding protein)
- CLCNKB (chloride voltage-gated channel Kb)
- AQP8 (aquaporin 8)
- AQP1 (aquaporin 1 (Colton blood group))
- SLC26A3 (solute carrier family 26 member 3)
- RTL1 (retrotransposon Gag like 1)
- XK (X-linked Kx blood group antigen, Kell and VPS13A binding protein)
- AQP9 (aquaporin 9)
- MTM1 (myotubularin 1)
- MAGED2 (MAGE family member D2)
- ANO6 (anoctamin 6)
- ZDHHC15 (zDHHC palmitoyltransferase 15)
- RTL5 (retrotransposon Gag like 5)
- GGCT (gamma-glutamylcyclotransferase)
- KCNJ1 (potassium inwardly rectifying channel subfamily J member 1)
- BRWD3 (bromodomain and WD repeat domain containing 3)
- ZNF711 (ZFX family zinc finger ZNF711)
- STRADA (STE20 related adaptor alpha)
- SLC12A3 (solute carrier family 12 member 3)
- UROD (uroporphyrinogen decarboxylase)
- SLC12A1 (solute carrier family 12 member 1)

Gene set: Polyhydramnios
